Organism: Drosophila melanogaster
Source: FlyEnrichr library GO Molecular Function 2018
Set type: genes annotated to a Gene Ontology molecular function

Genes (26):
alpha-Man-IIa Amyrel betaGlu CG15117 CG8460 Cht10 Cht11 Cht12 Cht2 Cht4 Cht5 Cht6 Cht7 Cht8 Cht9 Gba1a Gba1b Idgf1 Idgf2 Idgf3 Idgf4 Idgf5 Idgf6 Idua LysD
Parg

Set: hydrolase activity, hydrolyzing O-glycosyl compounds (GO:0004553)
